Disease: Overhydrated hereditary stomatocytosis
Species: Homo sapiens
Database: Orphanet rare diseases and associated genes
Description: A rare disorder of red blood cell membrane permeability to monovalent cations characterized clinically by hemolytic anemia.
Identifier: ORPHA:3203
Parent terms: is a Hereditary stomatocytosis

Associated genes (1):
- RHAG (Rh associated glycoprotein): disease-causing germline mutation(s), PMID:23664421
